regulation of MAPK cascade
Dictyostelium discoideum, Gene Ontology annotations

Any process that modulates the frequency, rate or extent of signal transduction mediated by the MAP kinase (MAPK) cascade.

Identifier: GO:0043408
Synonyms: regulation of MAP kinase cascade; regulation of MAP kinase kinase kinase cascade; regulation of MAPKKK cascade; regulation of mitogen activated protein kinase cascade; regulation of mitogen activated protein kinase kinase kinase cascade; regulation of mitogen-activated protein kinase cascade
Parent terms: is a regulation of intracellular signal transduction
Regulates: regulates MAPK cascade
Child terms with annotated genes: negative regulation of MAPK cascade (12); positive regulation of MAPK cascade (2); regulation of JNK cascade (1); regulation of ERK1 and ERK2 cascade (2)
Aspect: biological process
Evidence codes: IBA biological aspect of ancestor

Genes annotated directly: involved in, IBA (14):
- DDB_G0277071 (hypothetical protein)
- dst3 (STE20 family protein kinase)
- pakC (PAKA subfamily protein kinase)
- dst4 (STE20 family protein kinase)
- dst1 (STE20 family protein kinase)
- krsB (MST subfamily kinase)
- pakA (PAKA subfamily protein kinase)
- pakD (PAKA subfamily protein kinase)
- krsA (MST subfamily kinase)
- pakB (PAKA subfamily protein kinase)
- mkpA (MAP kinase phosphatase)
- pakG (PAKL subfamily protein kinase)
- pakH-1 (PAKL subfamily protein kinase)
- pakH-2 (PAKL subfamily protein kinase)

Further genes annotated to more specific terms (14):
DDB_G0274833 DDB_G0283417 DDB_G0292880 DDB_G0284243 mpl1 DDB_G0271860 mpl3 mpl2 DDB_G0271350 DDB_G0273199 DDB_G0285449 DDB_G0273729 DDB_G0292160 DDB_G0270176
